Organism: Homo sapiens
Source: RegNetwork

Targets (2):
- BTG1 (BTG anti-proliferation factor 1)
- PAK1 (p21 (RAC1) activated kinase 1)

Regulator: HLX (H2.0 like homeobox)
